negative regulation of leukocyte chemotaxis
Rattus norvegicus, Gene Ontology annotations

Any process that stops, prevents, or reduces the frequency, rate, or extent of leukocyte chemotaxis.

Identifier: GO:0002689
Synonyms: down regulation of leukocyte chemotaxis; down-regulation of leukocyte chemotaxis; downregulation of leukocyte chemotaxis; negative regulation of immune cell chemotaxis; negative regulation of leucocyte chemotaxis
Parent terms: is a negative regulation of leukocyte migration; is a regulation of leukocyte chemotaxis; is a negative regulation of chemotaxis
Regulates: negatively regulates leukocyte chemotaxis
Child terms with annotated genes: negative regulation of macrophage chemotaxis (6); negative regulation of mast cell chemotaxis (1); negative regulation of granulocyte chemotaxis (4); negative regulation of monocyte chemotaxis (6); negative regulation of lymphocyte chemotaxis (4); negative regulation of dendritic cell chemotaxis (1)
Aspect: biological process
Evidence codes: IDA direct assay; ISO sequence orthology

Genes annotated directly (3):
- Gpr18 (G protein-coupled receptor 18): acts upstream of or within, ISO
- Grem1 (gremlin 1, DAN family BMP antagonist): involved in, IDA PMID:15528323
- Slit2 (slit guidance ligand 2): involved in, ISO

Further genes annotated to more specific terms (17):
Dpp4 Tnfaip6 Klrk1 Rin3 Dusp1 Slamf8 Ccl2 Padi2 Ddt Mif Klre1 Nbl1 Cyp19a1 Stap1 Ccn3 C5ar2 C5
